Therapeutic Target Database, successful target

Drugs by highest clinical status
Approved: Aminocaproic Acid (inhibitor)
Investigative: 5-(DIMETHYLAMINO)-2-NAPHTHALENESULFONIC ACID (inhibitor); N-(4-Phenyl-pyridin-2-yl)-guanidine (inhibitor); N-(7-Benzyloxy-isoquinolin-1-yl)-guanidine (inhibitor); N-(5-Benzyloxy-isoquinolin-1-yl)-guanidine (inhibitor); N-(4-Chloro-7-p-tolyl-isoquinolin-1-yl)-guanidine (inhibitor); 1-guanidino-N-phenyl-7-isoquinolinesulphonamide (inhibitor); BMS-344577 (inhibitor); 2-(2-Hydroxy-phenyl)-1H-indole-5-carboxamidine (inhibitor)

Function: By controlling plasmin-mediated proteolysis, it plays an important role in tissue remodeling and degradation, in cell migration and many other physiopathological events. Plays a direct role in facilitating neuronal migration. Converts the abundant, but inactive, zymogen plasminogen to plasmin by hydrolyzing a single Arg-Val bond in plasminogen.
EC number: EC 3.4.21.68
Class: Peptidase
Synonyms: TPA; T-plasminogen activator; T-PA; Reteplase; Alteplase
Gene: PLAT
Target: Tissue-type plasminogen activator (PLAT)
